ciliary membrane
Xenopus tropicalis, Gene Ontology annotations

The portion of the plasma membrane surrounding a cilium.

Identifier: GO:0060170
Synonyms: cilial membrane; cilium membrane
Parent terms: is a cell projection membrane; is a bounding membrane of organelle; part of cilium
Child terms with annotated genes: photoreceptor outer segment membrane (6); non-motile cilium membrane (1)
Aspect: cellular component
Evidence codes: IBA biological aspect of ancestor; IEA electronic annotation; ISS sequence or structural similarity

Genes annotated directly (4):
- septin2 (septin 2): located in, ISS; IEA
- tmem17b (transmembrane protein 17b): located in, ISS; IEA
- tmem17l (transmembrane protein 17 like): located in, ISS; IEA
- tmem231 (transmembrane protein 231): located in, IEA | is active in, IBA

Genes annotated directly: located in, IEA (19):
arl6, bbs1, bbs2, bbs4, bbs5, drd1, efcab7, ehd1, gpr161, LOC116407732, LOC116407810, LOC116407811, pkd1l1, pkd2, pkd2l1, septin4, septin5, snap29, umod.3

Genes annotated directly: is active in, IBA (6):
arl13a, arl13b, evc, evc2, mosmo, pgm1

Further genes annotated to more specific terms (6):
- pde6b (phosphodiesterase 6B)
- pde6a (phosphodiesterase 6A)
- LOC100498474 (retinal cone rhodopsin-sensitive cGMP 3",5"-cyclic phosphodiesterase subunit gamma)
- pde6g (phosphodiesterase 6G)
- gucy2d (guanylate cyclase 2D, membrane (retina-specific))
- pde6h (phosphodiesterase 6H)
